Organism: Homo sapiens
Source: DSigDB
Evidence: kinase inhibitor profiling, MRC panel

Targets (4):
- FLT1 (fms related receptor tyrosine kinase 1): 14.0% of control activity at 1.00uM
- MAPK11 (mitogen-activated protein kinase 11): 13.0% of control activity at 1.00uM
- MAPK14 (mitogen-activated protein kinase 14): 3.0% of control activity at 1.00uM
- MAPK9 (mitogen-activated protein kinase 9): 4.0% of control activity at 1.00uM

Compound: BIRB-0796 (Doramapimod)
